LINC01298
Homo sapiens, Enrichr library lncHUB lncRNA Co-Expression

Set type: genes whose expression correlates most with the named gene across public RNA-seq samples
Resource: https://amp.pharm.mssm.edu/lnchub/

Genes (100):
- SLC34A1 (solute carrier family 34 member 1)
- AGMAT (agmatinase (putative))
- NPHS2 (NPHS2 stomatin family member, podocin)
- CTXN3 (cortexin 3)
- UGT2B7 (UDP glucuronosyltransferase family 2 member B7)
- MSRA (methionine sulfoxide reductase A)
- SUCLG1 (succinate-CoA ligase GDP/ADP-forming subunit alpha)
- RBP5 (retinol binding protein 5)
- ANKRD31 (ankyrin repeat domain 31)
- DMGDH (dimethylglycine dehydrogenase)
- NCCRP1 (NCCRP1, F-box associated domain containing)
- PAQR5 (progestin and adipoQ receptor family member 5)
- GATM (glycine amidinotransferase)
- BHMT2 (betaine--homocysteine S-methyltransferase 2)
- BHMT (betaine--homocysteine S-methyltransferase)
- CIMAP2 (ciliary microtubule associated protein 2)
- RNF212B (ring finger protein 212B)
- NOX4 (NADPH oxidase 4)
- KRT79 (keratin 79)
- KIAA1191 (KIAA1191)
- SLC7A7 (solute carrier family 7 member 7)
- LRP2 (LDL receptor related protein 2)
- TINAG (tubulointerstitial nephritis antigen)
- TRIM6-TRIM34 (TRIM6-TRIM34 readthrough)
- FAM151A (family with sequence similarity 151 member A)
- FMO1 (flavin containing dimethylaniline monoxygenase 1)
- NAT8 (N-acetyltransferase 8 (putative))
- CUBN (cubilin)
- SNX29 (sorting nexin 29)
- SLC7A13 (solute carrier family 7 member 13)
- PEPD (peptidase D)
- SLC13A3 (solute carrier family 13 member 3)
- IL36A (interleukin 36 alpha)
- VSIG10L (V-set and immunoglobulin domain containing 10 like)
- SLC22A6 (solute carrier family 22 member 6)
- GLYAT (glycine-N-acyltransferase)
- WDR72 (WD repeat domain 72)
- SLC5A10 (solute carrier family 5 member 10)
- PLA2G4E (phospholipase A2 group IVE)
- SLC7A9 (solute carrier family 7 member 9)
- CRCT1 (cysteine rich C-terminal 1)
- PPP2R3A (protein phosphatase 2 regulatory subunit B''alpha)
- USP2 (ubiquitin specific peptidase 2)
- SHMT1 (serine hydroxymethyltransferase 1)
- PDZK1 (PDZ domain containing 1)
- SLC5A12 (solute carrier family 5 member 12)
- CDSN (corneodesmosin)
- MAF (MAF bZIP transcription factor)
- DSG1 (desmoglein 1)
- SLC36A2 (solute carrier family 36 member 2)
- MIOX (myo-inositol oxygenase)
- SLC22A13 (solute carrier family 22 member 13)
- GPX3 (glutathione peroxidase 3)
- TRIM6 (tripartite motif containing 6)
- A2ML1 (alpha-2-macroglobulin like 1)
- SLC17A1 (solute carrier family 17 member 1)
- KL (klotho)
- SLC22A11 (solute carrier family 22 member 11)
- AK4 (adenylate kinase 4)
- SLC22A8 (solute carrier family 22 member 8)
- RNF152 (ring finger protein 152)
- AGXT2 (alanine--glyoxylate aminotransferase 2)
- SLC22A12 (solute carrier family 22 member 12)
- ACOT11 (acyl-CoA thioesterase 11)
- ACSM2A (acyl-CoA synthetase medium chain family member 2A)
- SACK1C (scaffolding CK1 anchoring protein C)
- SPINK5 (serine peptidase inhibitor Kazal type 5)
- TCAF2C (TRPM8 channel associated factor 2C)
- PNPLA1 (patatin like domain 1, omega-hydroxyceramide transacylase)
- SLC34A3 (solute carrier family 34 member 3)
- S100A8 (S100 calcium binding protein A8)
- BBOX1 (gamma-butyrobetaine hydroxylase 1)
- BNIPL (BCL2 interacting protein like)
- FAM25A (family with sequence similarity 25 member A)
- RNF225 (ring finger protein 225)
- PSORS1C1 (psoriasis susceptibility 1 candidate 1)
- CDKN2B (cyclin dependent kinase inhibitor 2B)
- HOGA1 (4-hydroxy-2-oxoglutarate aldolase 1)
- PDZK1IP1 (PDZK1 interacting protein 1)
- KRT3 (keratin 3)
- BKGD (beta-keto-L-gulonate decarboxylase)
- PLEKHF2 (pleckstrin homology and FYVE domain containing 2)
- TMEM40 (transmembrane protein 40)
- AXDND1 (axonemal dynein light chain domain containing 1)
- EPGN (epithelial mitogen)
- RAET1E (retinoic acid early transcript 1E)
- KLF8 (KLF transcription factor 8)
- KRT2 (keratin 2)
- ZNF185 (zinc finger protein 185 with LIM domain)
- GSDMC (gasdermin C)
- IVL (involucrin)
- ACY1 (aminoacylase 1)
- RNF222 (ring finger protein 222)
- ARHGAP24 (Rho GTPase activating protein 24)
- RAB11FIP5 (RAB11 family interacting protein 5)
- DSC2 (desmocollin 2)
- PBLD (phenazine biosynthesis like protein domain containing)
- TMEM174 (transmembrane protein 174)
- GJB2 (gap junction protein beta 2)
- PTH1R (parathyroid hormone 1 receptor)
